# Enterocyte, Intestine, Invasive adenocarcinoma

Organism: Mus musculus
Source: CellMarker 2.0
Tissue: Intestine
Condition: Invasive adenocarcinoma

Marker genes (1):
- Alpi (alkaline phosphatase, intestinal): experiment (PMID 34496236)

Cell Ontology: CL:0000584
Papers: Tumor-initiating stem cell shapes its microenvironment into an immunosuppressive barrier and pro-tumorigenic niche. Cell reports 2021 (PMID 34496236)
